Organism: Homo sapiens
Source: miEAA, NPInter mature

microRNAs (8):
- hsa-miR-218-1-3p
- hsa-miR-199a-3p
- hsa-miR-495-3p
- hsa-miR-5688
- hsa-miR-22-3p
- hsa-miR-199b-3p
- hsa-miR-122-3p
- hsa-miR-155-3p

microRNA set: CBL
